Gene set: Dermatitis Herpetiformis
Species: Homo sapiens
Database: Enrichr library DisGeNET
Set type: genes associated with a disease
Resource: https://www.disgenet.org

Genes (25):
ATN1, BCL2, COL17A1, CXCL8, DSG3, FCGRT, HLA-DPB1, HLA-DQA1, HLA-DQB1, ICAM1, IFNG, IL4, MMP1, MMP12, MMP3, MYO9B, NT5E, PLAU, PLG, SELE, TGM1, TGM2, TGM3, TNF, VEGFA
